Organism: Homo sapiens
Source: Harmonizome dataset GO Biological Process Annotations 2023
Set type: biological process
Association: gene-biological process associations from curated gene annotations
Measurement: association by literature curation

Genes (7):
HES1 NOTCH1 HES5 DAAM2 NF1 DRD3 TMEM98

Gene list: negative regulation of oligodendrocyte differentiation
Any process that stops, prevents, or reduces the frequency, rate or extent of oligodendrocyte differentiation. (Gene Ontology, GO_0048715)
Link: http://amigo.geneontology.org/amigo/term/GO_0048715
